Stevia rebaudiana: curated Gene Ontology annotations
Source: UniProt-GOA
Evidence codes: EXP inferred from experiment; IDA direct assay

ent-kaurene biosynthetic process (biological process, GO:0033332)
- KS22-1 (Ent-kaurene synthase 2, chloroplastic): involved in, IDA PMID:10504563
- KS1-1 (Ent-kaurene synthase 1, chloroplastic): involved in, IDA PMID:10504563

terpenoid biosynthetic process (biological process, GO:0016114)
- KS22-1: involved in, IDA PMID:10504563
- KS1-1: involved in, IDA PMID:10504563

UDP-glucosyltransferase activity (molecular function, GO:0035251)
- UGT85C2 (UDP-glycosyltransferase 85C2): enables, IDA PMID:15610349
- UGT76G1 (UDP-glycosyltransferase 76G1): enables, IDA PMID:15610349
- UGT74G1 (UDP-glycosyltransferase 74G1): enables, IDA PMID:15610349

ent-kaurene synthase activity (molecular function, GO:0009899)
- KS22-1: enables, IDA PMID:10504563
- KS1-1: enables, IDA PMID:10504563

oxidosqualene cyclase activity (molecular function, GO:0031559)
- B9X0J1 (Baccharis oxide synthase): enables, IDA PMID:18850716

rebaudioside B glucosyltransferase activity (molecular function, GO:0102382)
- UGT74G1: enables, EXP PMID:15610349

steviol 13-O glucosyltransferase activity (molecular function, GO:0102377)
- UGT85C2: enables, EXP PMID:15610349
- UGT74G1: enables, EXP PMID:15610349

steviolbioside glucosyltransferase activity (rebaudioside B forming) (molecular function, GO:0102380)
- UGT76G1: enables, EXP PMID:31324778; enables, EXP PMID:15610349

steviolbioside glucosyltransferase activity (stevioside forming) (molecular function, GO:0102379)
- UGT74G1: enables, EXP PMID:15610349

steviolmonoside glucosyltransferase activity (molecular function, GO:0102378)
- UGT85C2: enables, EXP PMID:15610349
- UGT74G1: enables, EXP PMID:15610349

stevioside glucosyltransferase activity (rebaudioside A forming) (molecular function, GO:0102381)
- UGT76G1: enables, EXP PMID:31324778; enables, EXP PMID:15610349; enables, EXP PMID:27378621
